Organism: Mus musculus
Source: miEAA, NPInter mature

microRNAs (26):
- mmu-miR-101a-3p
- mmu-miR-101b-3p
- mmu-miR-133a-3p
- mmu-miR-144-3p
- mmu-miR-1968-5p
- mmu-miR-205-5p
- mmu-miR-29a-3p
- mmu-miR-3099-3p
- mmu-miR-30a-3p
- mmu-miR-30b-3p
- mmu-miR-30c-2-3p
- mmu-miR-30d-5p
- mmu-miR-30e-3p
- mmu-miR-335-3p
- mmu-miR-379-3p
- mmu-miR-384-3p
- mmu-miR-467a-3p
- mmu-miR-467b-3p
- mmu-miR-467d-3p
- mmu-miR-467e-3p
- mmu-miR-467f
- mmu-miR-547-3p
- mmu-miR-669f-3p
- mmu-miR-669m-3p
- mmu-miR-693-3p
- mmu-miR-9-3p

microRNA set: Ap3s1
